# spermatogenic failure 28

Organism: Xenopus laevis
Source: Alliance of Genome Resources disease annotations
Evidence codes: IEA electronic annotation

A spermatogenic failure characterized by nonobstructive azoospermia and a Sertoli cell-only phenotype in testes that has material basis in homozygous or compound heterozygous mutation in the FANCM gene on chromosome 14q21.2.

Associated genes (1):
- fancm.L (FA complementation group M L homeolog): implicated via orthology, IEA based on FANCM (Hsa)

Identifier: DOID:0111916
Synonyms: SPGF28
Parent terms: is a autosomal recessive disease; is a spermatogenic failure
